autosomal recessive nonsyndromic deafness 104
Rattus norvegicus, Rat Genome Database disease ontology annotations

An autosomal recessive nonsyndromic deafness that has material basis in mutation in the FAM65B gene on chromosome 6p22.

Identifier: DOID:0110465
Synonyms: autosomal recessive deafness 104; DEAFNESS, AUTOSOMAL RECESSIVE 104; DFNB104
Parent terms: is a autosomal recessive nonsyndromic deafness
Evidence codes: ISO sequence orthology

Genes annotated directly (2):
- Gjb2 (gap junction protein, beta 2): ISO from ClinVar PMID:10204859
- Ripor2 (RHO family interacting cell polarization regulator 2): ISO from OMIM; ISO from ClinVar PMID:24033266
